Organism: Homo sapiens
Source: Human Phenotype Ontology gene annotations

Genes with this phenotype in their diseases (1):
- SLC35A1 (solute carrier family 35 member A1): SLC35A1-CDG (ORPHA:238459, very frequent)

Further genes annotated to more specific terms (14):
HPS6, GATA1, BLOC1S5, AP3B1, HPS5, HPS4, HPS3, VPS33B, LYST, VIPAS39, GFI1B, IKZF5, NBEAL2, RUNX1

Phenotype: Abnormal platelet granules
An anomaly of alpha or dense granules or platelet lysosomes.
Identifier: HP:0011883
Parent terms: is a Abnormal platelet morphology
Child terms with annotated genes: Abnormal alpha granules (7); Abnormal dense granules (9)
